oxidoreductase activity, acting on the CH-OH group of donors, NAD or NADP as acceptor
Candida dubliniensis CD36, Gene Ontology annotations

Catalysis of an oxidation-reduction (redox) reaction in which a CH-OH group acts as a hydrogen or electron donor and reduces NAD+ or NADP.

Identifier: GO:0016616
Parent terms: is a oxidoreductase activity, acting on CH-OH group of donors
Child terms with annotated genes: IMP dehydrogenase activity (1); malate dehydrogenase (decarboxylating) (NAD+) activity (1); 2-dehydropantoate 2-reductase activity (2); alcohol dehydrogenase [NAD(P)+] activity (2); steroid dehydrogenase activity, acting on the CH-OH group of donors, NAD or NADP as acceptor (2); D-xylulose reductase activity (1); indole-3-acetaldehyde reductase (NADPH) activity (1); glycerol-3-phosphate dehydrogenase [NAD(P)+] activity (1)
Aspect: molecular function
Evidence codes: IEA electronic annotation

Genes annotated directly: enables, IEA (23):
XYL2 CD36_53500 GPD1 FDH1 CD36_62710 MDH1 CD36_23020 IFM3 IDH2 HMG1 GPD2 GOR1 LEU2 MDH1-1 SER33 IDP1 MDH1-3 IDP2 MAE1 CD36_16490 IDH1 HIS4 LYS12

Further genes annotated to more specific terms (7):
- CD36_21010 (uncharacterized protein)
- CD36_05660 (uncharacterized protein)
- CD36_54740 (2-dehydropantoate 2-reductase)
- CPR-C2 (aldo-keto reductase superfamily protein)
- IMH3 (IMP dehydrogenase)
- ERG26 (sterol-4-alpha-carboxylate 3-dehydrogenase (decarboxylating))
- CD36_34520 (pyridoxine 4-dehydrogenase)
